Organism: Homo sapiens
Source: Gene Ontology annotations
Aspect: biological process
Evidence codes: IBA biological aspect of ancestor; IDA direct assay; IEA electronic annotation; IMP mutant phenotype; ISS sequence or structural similarity; NAS non-traceable author statement; TAS traceable author statement

Genes annotated directly (12):
- CD70 (CD70 molecule): involved in, IEA
- CTPS1 (CTP synthase 1): involved in, IMP PMID:24870241; IDA PMID:8530356
- EBI3 (Epstein-Barr virus induced 3): involved in, IBA; IEA
- GJA1 (gap junction protein alpha 1): involved in, IEA
- LMBR1L (limb development membrane protein 1 like): involved in, ISS; IEA
- MSN (moesin): involved in, IDA PMID:27405666
- PIK3CG (phosphatidylinositol-4,5-bisphosphate 3-kinase catalytic subunit gamma): involved in, TAS PMID:19075988
- PPP3CB (protein phosphatase 3 catalytic subunit beta): involved in, NAS PMID:8978785
- RASGRP1 (RAS guanyl releasing protein 1): involved in, IMP PMID:29155103
- TNFRSF14 (TNF receptor superfamily member 14): involved in, NAS PMID:37167762
- TNFRSF4 (TNF receptor superfamily member 4): involved in, ISS; IEA
- TNFSF14 (TNF superfamily member 14): involved in, NAS PMID:37167762; NAS PMID:9765287

Complexes and other annotated entities (1):
- TNFSF14-TNFRSF14 receptor complex: involved in, NAS PMID:37167762

Further genes annotated to more specific terms (8):
TNFSF18, ICAM3, ELF4, DOCK8, LILRB1, BTN3A1, CD209, SLC11A1

GO term: T cell proliferation
The expansion of a T cell population by cell division. Follows T cell activation.
Identifier: GO:0042098
Synonyms: T lymphocyte proliferation; T-cell proliferation; T-lymphocyte proliferation
Parent terms: is a T cell activation; is a lymphocyte proliferation
Child terms with annotated genes: T cell proliferation involved in immune response (3); immature T cell proliferation (2); alpha-beta T cell proliferation (1); activated T cell proliferation (1); memory T cell proliferation (1)
